Organism: Homo sapiens
Source: Harmonizome dataset DisGeNET Gene-Disease Associations
Set type: disease
Association: gene-disease associations curated from genetic association studies
Measurement: genetic association by data aggregation from genome-wide association and other genetic association studies

Genes (13):
ACE, ADIPOQ, CCND1, GNB3, LEP, MC2R, NOS3, NR3C1, POMC, REN, SMUG1, TNF, TWIST1

Set: Adrenal Incidentaloma
Link: https://www.disgenet.org/browser/0/1/0/C2609247
